# positive regulation of TOR signaling

Organism: Arabidopsis thaliana
Source: Gene Ontology annotations
Aspect: biological process
Evidence codes: IBA biological aspect of ancestor; IMP mutant phenotype

Any process that activates or increases the frequency, rate or extent of TOR signaling.

Genes annotated directly (2):
- AT2G25570 (binding protein): involved in, IBA
- TAP46 (2A phosphatase associated protein of 46 kD): involved in, IMP PMID:25399018

Further genes annotated to more specific terms (1):
SEH1H

Identifier: GO:0032008
Synonyms: positive regulation of target of rapamycin signaling pathway; positive regulation of target of rapamycin signalling pathway; positive regulation of TOR signaling pathway; positive regulation of TOR signalling pathway; up regulation of TOR signaling pathway; up-regulation of TOR signaling pathway
Parent terms: is a regulation of TOR signaling; is a positive regulation of intracellular signal transduction
Regulates: positively regulates TOR signaling
Child terms with annotated genes: positive regulation of TORC1 signaling (1)
